# fungal infectious disease

Organism: Mus musculus
Source: Alliance of Genome Resources disease annotations
Evidence codes: IEA electronic annotation

A disease by infectious agent that results in infection, has material basis in Fungi, which pass the resistance barriers of the human or animal body.

Associated genes (15):
- Ccl12 (C-C motif chemokine ligand 12): marker via orthology, IEA based on CCL2 (Hsa)
- Ccl2 (C-C motif chemokine ligand 2): marker via orthology, IEA based on CCL2 (Hsa)
- Ccl20 (C-C motif chemokine ligand 20): marker via orthology, IEA based on CCL20 (Hsa)
- Ccr2 (C-C motif chemokine receptor 2): marker via orthology, IEA based on CCR2 (Hsa)
- Ccr6 (C-C motif chemokine receptor 6): marker via orthology, IEA based on CCR6 (Hsa)
- Cyp2c29 (cytochrome P450, family 2, subfamily c, polypeptide 29): implicated via orthology, IEA based on CYP2C19 (Hsa)
- Cyp2c37 (cytochrome P450, family 2. subfamily c, polypeptide 37): implicated via orthology, IEA based on CYP2C19 (Hsa)
- Cyp2c38 (cytochrome P450, family 2, subfamily c, polypeptide 38): implicated via orthology, IEA based on CYP2C19 (Hsa)
- Cyp2c39 (cytochrome P450, family 2, subfamily c, polypeptide 39): implicated via orthology, IEA based on CYP2C19 (Hsa)
- Cyp2c50 (cytochrome P450, family 2, subfamily c, polypeptide 50): implicated via orthology, IEA based on CYP2C19 (Hsa)
- H2-Eb1 (histocompatibility 2, class II antigen E beta): marker via orthology, IEA based on RT1-Db1 (Rno)
- Mbl2 (mannose-binding lectin (protein C) 2): implicated via orthology, IEA based on MBL2 (Hsa)
- Ptx3 (pentraxin related gene): implicated via orthology, IEA based on PTX3 (Hsa)
- Tlr2 (toll-like receptor 2): marker via orthology, IEA based on Tlr2 (Rno)
- Tlr4 (toll-like receptor 4): marker via orthology, IEA based on Tlr4 (Rno)

Further genes annotated to more specific terms (121):
Ada, Ager, Anp32-ps, Anp32a, Anp32b, Anp32e, Arf6, Arpc5, Arpc5l, Azin1, Bpi, C3, Ccl17, Cct2, Cd209a, Cd209b, Cd209c, Cd209d, Cd209e, Cd274, Cfb, Cftr, Chia1, Chit1, Clec1a,
Clec7a, Comt, Crp, Csf2, Cxcr3, Dennd1b, Dhx36, Eif4e, Eif4e1b, Eloa, Fgf2, Fth1, Fthl17a, Fthl17b, Fthl17c, Fthl17d, Fthl17e, Fthl17f, Ftl1, Ftl2-ps, Ftmt, Fut4, Fut7, Fut9, Gc,
H2-Ab1, H2-D1, H2-Eb2, H2-K1, H2-L, H2-M10.1, H2-M10.2, H2-M10.4, H2-M2, H2-M3, H2-Q1, H2-Q10, H2-Q2, H2-Q4, H2-Q6, H2-Q7, H2-Q8, H2-T23, Hbb-b1, Hbb-b2, Hbb-bh2, Hbb-bs, Hbb-bt, Hhex, Ighe,
Il15, Il17f, Il17ra, Il17rc, Il18, Il1a, Il1b, Il1r1, Il1rl1, Il1rn, Il33, Itih4, Lbp, Lpin2, Ltf, Mapk8, Muc1, Nos2, Nup43, Pdcd1, Plat, Prkd1, Prkd2, Prkd3, Pstpip2,
Ptgdr2, Rela, Rragc, Rragd, S100b, Sdhaf4, Sec13, Skp1, Smap1, Smap2, Smarce1, Stat1, Tlr1, Tlr6, Tlr9, Tnf, Tnfrsf1a, Traf3ip2, Trmt6, Ubxn4, Vegfa

Identifier: DOID:1564
Synonyms: Fungal Disease; fungal diseases; Fungal Infection; fungal infections; Fungus Disease; Fungus Diseases
Parent terms: is a Bacterial Infections and Mycoses
Child terms with annotated genes: cutaneous mycosis (57); subcutaneous mycosis (1); systemic mycosis (126); infective endocarditis (1); osteomyelitis (9); cryptococcosis (4); Central Nervous System Fungal Infections (3); Zygomycosis (5); Fungal Lung Diseases (50); Invasive Fungal Infections (34); Pneumocystis Infections (8)
